Organism: Drosophila melanogaster
Source: FlyBase phenotype annotations (phenotypic class, or the anatomical structure affected)

Genes whose perturbation gives this phenotype (2):
- Antp::Ubx: Antp::Ubx<hs.PM> PMID:2105847; Antp::Ubx<1.3.23.57.hs> PMID:8098307; Antp::Ubx<UAA.hs> PMID:8098307; 4 more
- Ubx (Ultrabithorax): Ubx<Ia.hs> (embryonic stage, heat sensitive) PMID:2105847; Ubx<IVa.hs> (embryonic stage, heat sensitive) PMID:2105847; Ubx<Ib.hs> (embryonic stage, heat sensitive) PMID:2105847

Phenotype: mesothoracic tracheal pit
Tracheal pit of the second thoracic segment of the embryo. During stages 14-15, the pit fuses with special cells of the prothorax to give rise to the anterior spiracle.
Identifier: FBbt:00000199
Synonyms: tracheal pit 1
Parent terms: is a mesothoracic tracheal primordium; is a tracheal pit
